substantia nigra compacta, isthmic part
Mus musculus, Enrichr library Allen Brain Atlas

Set type: genes expressed above or below the brain average in a brain structure
Resource: http://www.brain-map.org/

Up-regulated or higher (301):
Tph2, CSHL1, Pip, Col11a1, Fchsd2, Foxa1, Kcnd3, Glyctk, Chrnb3, Lix1, Dach2, Wdr25, Grb10, Exd1, Il13ra1, Cacna2d2, Rbms3, Fam184a, St6galnac1, Ddc, Dbx1, Sv2c, Glra3, Sdc2, Pdcd1,
Slc17a8, Vac14, Fa2h, Cd3g, Cds2, C19ORF38, Cast, Ahnak, Serpine1, Klhdc9, Mocs3, Rai14, C2cd3, Gsta3, Ntn1, Slc4a9, Or51f2, Pappa, Ddx3x, Slc6a4, Ret, Tmem132c, Iqcj, Arsk, Ctps1,
Spn, Apba1, Frmd4b, Vwce, Gch1, TPD52L3, Cadm2, Rraga, Gpsm1, Gucy2c, Chrna5, Apoh, C11ORF49, Zdhhc12, Cnr2, Slain2, Agmat, Vipr2, Cmbl, Pax5, Ripk3, Maoa, Pate2, Olfml3, Spats2l,
Vat1, Spdef, SERPINB1, Cdc6, Ntsr1, Anxa1, Hsdl1, Crybb2, Sgcd, Chic2, SLCO1B3, Sftpd, Fmo2, Rida, Syde1, Lama5, Kcnk5, Mad2l1, Upk3a, CYP2F1, Sgca, Rnf152, Mfng, Nox3, Klhl1,
Drd2, Dennd1b, Gltp, Clec4d, Slc10a4, Mogs, Wasf3, Plin3, Decr1, Pla1a, Fkbp11, Trim39, Coxfa4l2, Atm, Snu13, Slc19a3, Lrrc3b, Isl2, Kcns3, Dpyd, Vtn, Arrdc1, Pax7, Fscn3, Atp6v1g1,
Cdv3, Vsx1, Nanos3, Or2b11, Icam4, Gpr65, Pbx3, Hpse2, ZNF395, Ufsp2, Nfkbib, Chrna3, Mettl15, Tmprss12, Awat2, Nt5e, Nup42, C11ORF86, Gsdme, Ptger2, Ccdc63, Suv39h2, Or4b1, Aldh1a1, Spopl,
C2ORF76, Ipo11, En1, Fchsd1, Zbtb41, Ntf3, Teddm1a, Mphosph9, Pxmp4, Ttyh2, Vma12, Sema3f, Fgf3, Bnc2, Tbc1d8b, Cyth4, Abca1, Agbl1, Bet1l, Or52b4, Vmo1, Chrm5, Trpc6, Tfap2c, Clybl,
Gipc2, Slc7a6, MMP23B, Tcf15, Nkain3, Dlk1, Eml2, Mif, Hdac10, Tnni3k, Lbh, ACSM2A, Vill, Cngb3, Scn3a, Golt1a, Ldoc1, Rtn4ip1, Fermt2, Foxa2, Pign, Taf4b, Ywhaq, C15ORF48, Tsks,
Shroom4, Irx2, Or4q3, Slc6a3, Gng11, Spem1, Atic, Sptlc3, Bcs1l, Otp, Ttc23l, Adcy7, Bud23, Slitrk4, Brdt, Eaf1, Ppl, Ankrd34b, Ube3d, Dcc, Ttf2, Llph, Mtbp, Slc35b2, Lclat1,
Igfals, Plcxd3, Rpp30, Slc18a2, Zfp14, Akr1b1, Eddm3b, Insig1, Clrn3, C12ORF5, Unc13c, S1pr2, Timcc, P2rx3, Crabp1, Lsm5, Sc5d, Kif16b, Pms1, Ptger4, Slc13a1, Sncg, Shd, Prdx2, Klf1,
Nkain4, Armcx6, Kank4, Mgp, Mpo, Vash2, Slc6a16, Lss, Gabrp, Batf, Zdhhc2, Mageh1, Lrrc55, Fbxw10, Tubb4a, C2ORF50, Hgd, Plpp2, Glb1, Ifrd2, Elovl6, Abcc12, Palmd, Odf4, Cadps2,
Bnip2, Panx1, Zfp618, Efcab5, Cpne1, Ptpru, Lrrc69, Or13j1, Daam2, Spsb2, Tacr3, Dnpep, Igsf10, C14ORF2, Slc1a4, Slc46a2, Cntnap4, Gpaa1, Cdx4, Chtf18, Tgfbr1, Gjd3, Gimap6, Dntt, Npas1,
Ehf

Down-regulated or lower (300):
Pglyrp3, Hes1, Calhm5, Wdr82, Npvf, KIAA0247, KIAA2026, Slc17a4, Arpp21, Slc71a2, Limk1, Ralgapb, Grm2, Psors1c2, Mdga2, Traip, Utp25, Rest, Tmem114, Tbx10, Rbm15, Mixl1, Adra2b, Golga7b, Cox18,
Abtb1, Upf3b, Cpa3, Bicc1, Rhobtb2, Kcng1, Gpa33, S100a13, Efhc1, Bag4, C1QTNF9B, Ppdpf, Ptpn3, Reln, Psmd8, Fndc3b, Foxl1, Lypd4, Cyb5r2, Disp3, Thrb, Sema3c, Pag1, Fjx1, Rnft1,
Ankrd52, Stxbp2, Eomes, Rev3l, Myh9, Vax1, Dusp4, Zfp503, Qsox2, Grpr, Gtf2h3, Rprm, Exoc8, Ski, Hnrnpf, Bhlhe40, Isg20l2, Srsf4, Map3k5, Zdhhc6, Cradd, Numb, Usp36, Zfp280d, Zfp451,
Ar, Kctd17, Cspp1, Ptbp1, Siral2, Rtl5, Trim11, Cnot8, Dlgap1, Pdlim5, Selenon, C20ORF173, Id2, Tra2b, Armc10, Actl7a, Gon4l, Pard6b, Slc28a1, Gpr35, Sec24d, Gstm2, Hsf1, Sltm, Mlf1,
Fras1, Tmem44, Mov10l1, Socs6, Nab1, Islr2, Mcm4, Gins2, C7ORF25, Wdr54, Tns4, Eef2kmt, Adamts18, Cuedc1, Mier3, Dagla, Slc2a9, E2f5, Msgn1, Slc1a3, Cop1, Tnfaip8, Pm20d2, Gpr142, SLCO6A1,
LOC102288414, Cd72, Uhrf2, Ptprr, Farp1, Slc5a9, Trip6, Itga1, Ppp1r42, Ccdc180, Ubl4a, Aspm, Dpy19l1, Pttg1ip, Arid5a, Hivep2, Tmem198, Klhl3, Mindy4, Osgep, Gpr19, Zfp608, Tgfb2, Lbr, Trps1,
Asxl3, Baiap2, C20ORF96, Polr2g, Tbk1, Plin1, Rnf20, Lat2, Hspa12b, Zfp697, Mapk7, Oxnad1, Gda, Tomm34, Col9a2, Gtpbp1, Ppp3ca, Cfap52, Jpt2, Knl1, Sdhb, Gas2l1, Slc33a2, Npy, Dhx29,
Cog4, Tfap2b, Prdm10, Ly6g6c, Amt, Trio, Wfikkn1, P2ry6, Gprc5a, Col27a1, Gabrg3, Tnik, Taf12, Wt1, Per1, Tmem89, Abhd2, Dusp18, Pkp2, Islr, C9ORF131, Rhbdl3, Clec4g, Tbx4, C12ORF60,
Ccdc121, Arhgap20, Dnmt1, Helz, Mbd2, Polq, Ppp1r15b, Spag6, Plk5, Klhl21, Ptcra, Sidt1, Rgs4, Morn3, Ivns1abp, Acap2, Tigd4, Bcorl1, Zfp786, Pex11a, Phf6, Rhbdf1, Tm2d2, Fibcd1, Myo9b,
Rbm44, C4ORF17, L3mbtl3, Snx33, Sfmbt1, Exoc3l2, Pcdhga11, Slf1, Cntnap3, Mphosph10, Hebp2, Ints11, Mpdz, Ehd2, Grm7, Foxg1, Tiam1, Dbx2, Egr3, Dusp9, Foxf2, Prex2, Tyrobp, Smpd3, Iyd,
Spata20, Actr8, Iqcg, Rfc5, Zfp804a, Usp16, Orc2, Hrh2, Msrb3, Tctn2, Kcnk7, Setdb1, Rnf41, Slamf9, Fam81a, Ntaq1, Twist1, Rfx3, Apex2, Bahcc1, Zfp516, Runx3, Egln1, Shc4, Gmeb1,
Arl4a, Tdo2, Hsd17b14, Camk1g, CXORF66, Tsen34, Pcgf5, Ccdc86, Foxk1, Hlf, Myod1, Hivep3, Zcchc3, C14ORF180, Dlg5, Dnmt3l, Il22ra1, Rexo1, C4ORF47, Yipf3, Gng10, Slc37a1, Rbfox1, Hscb, Il21r
